regulation of endodermal cell fate specification (GO:0042663)
Danio rerio, FishEnrichr library GO Biological Process 2018

Set type: genes annotated to a Gene Ontology biological process

Genes (17):
tbxta, ventx, pou5f3, fgfr1a, vox, fgf8a, ved, nog1, bmp7a, fgf24, sox32, dusp6, notch1a, bmp4, bmp2b, fgf17, tbx16
